Fibrinogen, alpha/beta/gamma chain, C-terminal globular, subdomain 2
Homo sapiens, Harmonizome dataset InterPro Predicted Protein Domain Annotations

Link: https://www.ebi.ac.uk/interpro/entry/IPR014715
Set type: protein domain
Association: protein-protein domain associations by sequence similarity to domain signatures
Measurement: association by computational motif search

Genes (24):
- FIBCD1 (fibrinogen C domain containing 1)
- ANGPTL3 (angiopoietin like 3)
- FCN3 (ficolin 3)
- MFAP4 (microfibril associated protein 4)
- FCN2 (ficolin 2)
- ANGPT1 (angiopoietin 1)
- TNR (tenascin R)
- FCN1 (ficolin 1)
- TNN (tenascin N)
- FGA (fibrinogen alpha chain)
- FGB (fibrinogen beta chain)
- ANGPTL4 (angiopoietin like 4)
- ANGPTL5 (angiopoietin like 5)
- ANGPT2 (angiopoietin 2)
- ANGPTL1 (angiopoietin like 1)
- ANGPTL2 (angiopoietin like 2)
- FGG (fibrinogen gamma chain)
- ANGPTL6 (angiopoietin like 6)
- TNXB (tenascin XB)
- ANGPT4 (angiopoietin 4)
- TNC (tenascin C)
- FGL2 (fibrinogen like 2)
- ANGPTL7 (angiopoietin like 7)
- FGL1 (fibrinogen like 1)
